GO term: negative regulation of transforming growth factor beta receptor signaling pathway
Species: Gallus gallus
Database: Gene Ontology annotations
Description: Any process that stops, prevents, or reduces the frequency, rate or extent of any TGF-beta receptor signaling pathway.
Identifier: GO:0030512
Synonyms: down regulation of transforming growth factor beta receptor signaling pathway; down-regulation of transforming growth factor beta receptor signaling pathway; downregulation of transforming growth factor beta receptor signaling pathway; negative regulation of TGF-beta receptor signaling pathway; negative regulation of TGFbeta receptor signaling pathway; negative regulation of transforming growth factor beta receptor signalling pathway
Parent terms: is a regulation of transforming growth factor beta receptor signaling pathway; is a negative regulation of transmembrane receptor protein serine/threonine kinase signaling pathway
Regulates: negatively regulates transforming growth factor beta receptor signaling pathway
Aspect: biological process
Evidence codes: IBA biological aspect of ancestor; IEA electronic annotation; ISS sequence or structural similarity

Genes annotated directly (7):
- LDLRAD4 (low density lipoprotein receptor class A domain containing 4): involved in, IEA; IBA
- VASN (vasorin): involved in, IBA; IEA
- BCL9L (BCL9 like): involved in, IBA; IEA
- PMEPA1 (prostate transmembrane protein, androgen induced 1): involved in, IEA; IBA
- SKI (SKI proto-oncogene): involved in, ISS; IBA
- SKIL (SKI like proto-oncogene): involved in, IBA
- STRAP (serine/threonine kinase receptor associated protein): involved in, ISS; IEA

Genes annotated directly: involved in, IEA (26):
- A0A8V0YA64
- ADAM17 (ADAM metallopeptidase domain 17)
- ADAMTSL2 (ADAMTS like 2)
- BAMBI (BMP and activin membrane bound inhibitor)
- BGN (biglycan)
- CD109 (CD109 molecule)
- CIDEA (cell death-inducing DFFA-like effector a)
- CILP (cartilage intermediate layer protein)
- FBN1 (fibrillin 1)
- FBN2 (fibrillin 2)
- HTRA3 (HtrA serine peptidase 3)
- INTS9 (integrator complex subunit 9)
- LEMD3 (LEM domain containing 3)
- OVOL3 (ovo like zinc finger 3)
- PRDM16 (PR/SET domain 16)
- SIRT1 (sirtuin 1)
- SMAD6 (SMAD family member 6)
- SMURF2 (SMAD specific E3 ubiquitin protein ligase 2)
- SPRED1 (sprouty related EVH1 domain containing 1)
- SPRY1 (sprouty RTK signaling antagonist 1)
- SPRY2 (sprouty RTK signaling antagonist 2)
- STUB1 (STIP1 homology and U-box containing protein 1)
- VEPH1 (ventricular zone expressed PH domain containing 1)
- WFIKKN1 (WAP, follistatin/kazal, immunoglobulin, kunitz and netrin domain containing 1)
- WFIKKN2 (WAP, follistatin/kazal, immunoglobulin, kunitz and netrin domain containing 2)
- ZNF451 (zinc finger protein 451)
